Sporotrichosis
Homo sapiens, Enrichr library Rare Diseases AutoRIF ARCHS4 Predictions

Set type: genes associated with a disease
Resource: https://amp.pharm.mssm.edu/geneshot/

Genes (200):
ACOD1, ACSL1, ADA2, ADGRE2, ADORA2A, ADPRH, AMPD3, AOAH, AP5B1, APOBR, AQP9, ARAP1, ARHGAP30, ARHGEF2, ARRB2, BCL2A1, BCL3, C1QC, C3AR1, C5AR1, CASP5, CCL3L3, CCR1, CCR5, CCRL2,
CD14, CD163, CD274, CD4, CD40, CD48, CD53, CD68, CD86, CEBPB, CH507-9B2.1, CHST11, CREG1, CSF1R, CSK, CTSS, CTSZ, CXCL3, CYBA, CYBB, CYTH1, CYTH4, DHX58, DOCK2, DUSP2,
EFHD2, EHD1, ELF4, ELL, EMILIN2, FCER1G, FCGRT, FERMT3, FGR, FLVCR2, FMNL1, FTL, GBP2, GMIP, GPR132, GPR84, GPSM3, GRAMD1A, GRN, HCK, HCLS1, HELZ2, HLA-A, HLA-DRB1, ICAM1,
IER3, IFI30, IFNGR2, IL10RA, IL15RA, IL1B, IL1RN, IL27, IRAK2, IRF5, IRF7, ITGAX, LACTB, LAP3, LAPTM5, LCP1, LCP2, LGALS9, LILRA3, LILRB1, LILRB2, LILRB3, LILRB4, LITAF, LSP1,
LYN, MAN2B1, MAPKAPK2, MGAT1, MMP19, MMP9, MOB3C, MPEG1, MSC, MX2, MYO1G, MYO9B, NCF1, NCF1C, NCF2, NCKAP1L, NFKB1, NFKB2, NFKBIE, NINJ1, NIPAL4, NOD2, NPL, OASL, OGFR,
OSCAR, PFKFB3, PIK3AP1, PIK3R5, PILRA, PIM3, PLAUR, PLEK, PLEKHO1, PLEKHO2, PPP1R18, PRKCD, PSAP, PTAFR, PTPN1, PTPN6, RAB7B, RAPGEF1, RASSF5, RELB, RELT, RHOG, RNF19B, RPS6KA1, SAMSN1,
SBNO2, SH3BP1, SIGLEC1, SIGLEC9, SIRPA, SLAMF1, SLAMF7, SLC15A3, SLC2A6, SLC43A2, SLC43A3, SMAP2, SOCS1, SOCS3, SOD2, SPHK1, SPI1, SQOR, SRC, STAB1, STAT5A, STK40, STX11, STXBP2, TAP1,
TBXAS1, TCIRG1, THEMIS2, TICAM1, TLR2, TLR8, TNF, TNFAIP2, TNFAIP8, TNFRSF14, TNFRSF1B, TNFSF9, TNIP1, TOM1, TRAF1, TRIM25, TSPAN33, TYMP, TYROBP, UNC93B1, USP12, VASP, VAV1, WAS, ZC3H12A
